PMC6151027-12864 2018 5080 MOESM5 ESM.xlsx-Lipid Synthesis 70 AR-DEGs-Symbol AR
Homo sapiens, Enrichr library Rummagene transcription factors

Study: PMC6151027
Set type: gene sets mined from supplementary tables of open-access papers
Resource: https://rummagene.com/

Genes (60):
PLAA RAB27A ABCB1 RGS2 CD74 PDHA1 CEPT1 ABCC4 MC5R SH3YL1 ALDH1A1 POR CREM FOXO3 EIF6 GAPVD1 EGR1 BCL2L1 FDXR DDX20 PPARA PIGV CYP8B1 AKR1D1 KLF11
ACSM3 ADH1C ACSL5 WWOX CYP1B1 HSPA8 FABP1 NCAM1 ADH1B XBP1 CXCL12 PPARGC1A APOA4 ADH1A PCYT2 NR1H4 NR0B2 HMGCR ESRRG LPL HACD2 PLA2R1 APOA5 ODC1 GCDH
ELOVL5 INSIG1 ETNK2 ALDH1A2 CYP1A1 PON2 ABHD5 EGFR ABCD3 SOCS3
